Organism: Homo sapiens
Source: Rat Genome Database disease ontology annotations
Evidence codes: ISO sequence orthology

Genes annotated directly (1):
- RHOB (ras homolog family member B): ISO PMID:1710770

Disease: Avian Sarcoma
Connective tissue tumors, affecting primarily fowl, that are usually caused by avian sarcoma viruses.
Identifier: DOID:9001962
Synonyms: Avian sarcomas; Rous sarcoma
Parent terms: is a Tumor Virus Infections; is a Experimental Sarcoma; is a Bird Diseases; is a Retroviridae Infections
